MP_ABNORMAL_ANTERIOR_EYE_SEGMENT_MORPHOLOGY
Mus musculus, MSigDB 2026.2.Mm, Mammalian Phenotype Ontology

any structural anomaly of any of the parts of the eye that lie in front of, or ventral to, the lens (inclusive)

Exact source: MP:0005193

Members (1147):
Cartpt, Rab19, Mbnl1, Zfp605, Stat1, Trpv4, Cfap206, Fancd2, Muc5ac, Ggta1, Zmat5, Casp6, Ccdc191, Dkk2, Miga1, Pld4, Hmbox1, Dhdds, Mcts1, Ubac1, Brd4, Gimap3, Trp63, Apoc4, Caprin2,
Herc1, Itm2c, Gzf1, Clptm1l, Tulp2, Vcpip1, Catsperz, Slc37a2, Pde4dip, Lsm1, Setd6, Trmt9b, Apcdd1, Snd1, Bmal1, Znrf3, Katnal1, Fign, Inpp1, Msx2, Gdi2, Tgfbi, Cenpo, Epc2, Glrx,
Hipk2, Rps9, Erg, Col4a3, Hhat, Ifnar1, Pank4, Zdhhc14, Kynu, Ank2, Nr6a1, Pou2f1, Abcd1, Me2, Best2, Loxl1, Igsf9b, Smad2, Pdlim7, Eps15l1, Ccn3, Cpap, Arv1, Ifi27l2a, Jmjd6,
Krtap7-1, Ftx, Taco1, Ahcyl1, Lcp2, Mipol1, Fzd5, Cryba1, Sema4d, Hps6, Commd9, Thbs2, Cbr1b, Gne, Tnpo2, Cidea, Tcf7l1, Ngdn, Mthfsl, Wars1, Klhl5, Zfp212, Tle3, Nrde2, Nfil3,
Nodal, Hrh4, Tmem108, Slc2a5, Ahsa2, Gbf1, Asic3, Smg9, Fam162a, Pth1r, Grb7, Arid3a, Lmna, Masp1, Csgalnact1, Agl, Casp2, Vsx2, Fam161a, Yap1, Trrap, Jag1, B9d2, Pdp2, Nsun2,
Eda, Yae1d1, Mapkap1, Rit1, Zc3h11a, Rasal3, Tctn3, Acadsb, Usp50, Sprr1a, Nat2, Lins1, Pdss1, Ggps1, Bri3, Lama1, Rab35, Aasdhppt, Fbp2, Cep43, Zfp182, Ints15, Slc10a1, Pcbd1, Chd7,
Dnase1l3, Aspa, Fgf7, Dpt, Bcar3, Cdc42, Cacna2d2, Abhd11, Gas2l2, Otx2, Capza1, Tmem185b, Prss56, Mon1a, Cxcr2, Wbp1l, Mast3, Slc30a7, Shmt2, Foxc1, Cyb561, Hps3, Zbtb5, Trim45, Gng12,
Ogn, Anln, Hesx1, Meis2, Rnpepl1, Slc20a2, Ehd1, Scamp2, Lhfpl2, Gtpbp10, Vars2, Eppin, Col5a2, Sarnp, Bzw1, Baat, Foxn1, Adamts14, Slc13a4, Col18a1, Six5, Cisd2, Ctnnb1, Galnt9, Klhl22,
Src, Psmg1, Trmt10a, Atg4b, Tmem87a, Col2a1, Elk4, Ngp, Gm20517, Bltp1, Asxl1, Fa2h, Capn15, Rab23, Bltp2, Phf8, Nptn, Rybp, Mip, Glce, Tfap2a, Crygf, Plcb1, Nlrp2, Bnc2,
Trmt2a, Npc1, Abl1, Pygo2, Galnt13, Actg2, Sspn, Lpcat1, Pudp, Serpinc1, Nmral1, Aspn, Pxdn, Ndfip2, Kcnv1, Fancf, Dnase2b, Nid1, Frmd3, Bnc1, Zfp69, Ncald, Cenpt, Bex3, Kat8,
Mapt, Nhs, Gabra2, Kansl1l, Gnptg, Abcg8, Flt1, Septin2, Chordc1, Hmgb1, Tcf7, Uqcrb, Spryd3, Eef1d, Tomm40, Idua, Eif3d, Fbxo21, Ubash3a, Alx4, Nell1, Dkk1, Nrg1, Fsd2, Col4a2,
Aldh2, Pbsn, Adamts18, Crim1, Dync1li1, Serpina1f, Atn1, Rbm25, Adamts6, Osbpl10, Vps4a, Crygc, Zc3h12d, Morc2a, Atp5mc2, Klhdc2, Tyr, Rarb, Slx4, Pard3b, Pax6, Cdh7, Nr1d1, Cth, Disc1,
Col4a4, Foxf2, Fkbp5, Rab18, Cdc14b, Tspyl5, Ltbp3, Slc30a6, Stra6l, Tssk4, Osgep, Vps9d1, Slc39a13, Map3k1, Kera, Frmd4b, Hip1r, Fgf20, Cdkal1, Pnmt, Pdcd7, Rnf157, Stk35, Myo1a, Rpl7l1,
Aoc1, Rps6kc1, Atp8b1, Ptma, Zfp300, Frem2, Flna, Neurod2, Sod1, Msh3, Nosip, Dnm1l, Rspo1, Cyp4f14, Phox2b, Traf7, Ltbp2, Itgb4, Rab10, Gulo, Gm10851, Cbr2, Trpm6, Sox1, Tpm2,
Prdm14, Cryga, Rpl24, Ap3b1, 2610008E11Rik, Pla2g10, Sh3pxd2b, Hmbs, Polr1c, Abhd17b, Atg14, Gpr161, Htra2, Zfp469, Fam216a, Stx2, Tbc1d20, Ap4e1, Pex3, Anxa3, Col17a1, Sirt1, Hpse2, Dtnbp1, Ipo11,
Apaf1, Gpr108, St8sia6, Rnft2, Bclaf1, Ik, Mtg2, Msh5, Sag, B230219D22Rik, Gfpt2, Gpr143, Fgfr1op2, Sphk1, Ttc39c, Hacd3, Pcsk6, Hagh, Pitx3, Abhd15, Sparc, Greb1l, Vps33a, Gabrg1, Ehbp1l1,
Tom1l2, Trpa1, Rcn1, Trex1, Cpox, Tpk1, Efna4, Ncs1, Rev3l, Krt34, Inhbb, Ace2, Sars1, Gja8, Sptan1, Paqr5, Cyp7a1, 2310061I04Rik, Prpf40a, Slc44a1, Elmo3, Gli3, Fbn2, Bccip, Capn12,
Slc17a8, Tbx3, Nt5c3, Slc1a1, Poldip3, Cryba2, Taar3, Zfp334, Prg2, Ndst1, Ipo8, Anapc1, Awat2, Mllt3, Aurka, Thbs1, Atf4, Bmp7, Rph3a, Sdc4, Cog6, Elp4, Cd36, Cbl, Map3k7,
Actn4, Spns2, Pah, Selenof, Fam163a, Npm3, Lctl, Cdc14a, Igf2, Rd3, Hs2st1, Rala, Prpf39, Zc3h13, Rundc3b, Itpr1, Reps2, Cdk2ap2, Ccdc180, Mylk4, Ppfia3, Osbpl8, Fmod, Fbrs, Zfp329,
Brd1, Cib3, Col8a2, Bms1, Cbarp, Adam17, Cog7, Dbr1, Zbtb16, Vwa5a, Lyst, Anpep, Sprtn, Raf1, Nub1, Galk2, Eif3f, Crygd, Trim39, Prkab1, Pkhd1, Coq6, Qars1, Macrod1, Plxna4,
Ifng, Cog3, Mab21l2, Thpo, Trip13, Csk, Syp, Agps, Trpm3, Sdc2, Grip1, Mtap, Phgdh, Ccdc25, Cant1, Chchd2, Alkbh1, Sptlc3, Atraid, Il36rn, Csnk1g2, S100a3, Sgsh, Mcph1, Bmpr1b,
Csf2rb, Hnf4a, Plekhg3, Podn, Fam20a, Pfn1, Far2, Adipor1, Ccr5, Il1r1, Dscaml1, Ucp1, Abcg2, Slit2, Rad1, Ahsg, Gucy1a1, Cryge, Sema3e, Lep, Kat14, Rad54l, Ldah, Prrc2b, Rnps1,
Chrm3, Cdca5, Zfp395, Apmap, Gna15, Nfkbiz, Gja1, Phkg1, Rdh10, Dctn5, Col4a5, Tfeb, Pdc, Sf3b3, Camsap3, Slc25a28, Hyal4, Nab2, Kirrel1, Agap1, S100a1, Septin14, Alkal2, Glyctk, Cdkn2a,
Tiam1, Kctd1, Ctsd, Slc30a4, Clec5a, Dusp8, Gja3, Mbd2, Vps13b, Tnfrsf11b, Shroom4, Nadsyn1, Evi5l, Chst5, Nfatc3, Zcrb1, Gpr101, Snip1, Ppip5k2, Ccdc146, Eif2s1, Irx3, Champ1, B3gnt7, Slc38a8,
Ubl7, Adamtsl4, Foxo3, Gsta4, Zdhhc16, Bscl2, Chic2, Tspan32, Clic5, Cpa2, Tmem50b, Sdr42e1, Slc26a9, Myrf, Crygs, Mccc1, Galns, Alas1, Taar8c, Tyrp1, Rbm10, Hpdl, Nudt5, Klkb1, Eid2,
Dap, Hmcn1, Dcaf15, Defb47, Myh9, Eef1akmt2, P2rx7, Cdk5rap3, Abcb5, Zdhhc23, Ikzf2, Ndufs1, Krt14, Aptx, Apoe, Tmco1, Nthl1, Arrdc1, Fbxl18, Gsdma3, Prox1, Sbk1, Mrpl18, Plg, Cubn,
Bmp2k, Nup37, Nectin1, Mei4, Nsdhl, Bmp4, Otub1, Myo10, Lmcd1, Med1, Chmp3, Nectin3, Rxra, St6galnac3, Fshr, Usp42, Arvcf, Cldnd2, Taok1, Cstf3, Egr1, Psma5, Rtn4rl2, Brd2, Il18rap,
Cenph, Hbs1l, Vav2, Oplah, Cep135, Nfkb1, Aff1, Ltn1, Kifc3, Crybb2, Cryzl1, Smoc1, Diaph3, Zic3, Sik3, Ndufa8, Il9r, Arfip2, Kif13a, Eloa, Prdm4, Hyal6, Braf, Duoxa2, Hps1,
Cenpe, Limk2, Vps26c, Gje1, Ctsl, Psph, Elavl2, Stat4, Arf3, Pnldc1, Kdm8, Egln3, Sgo1, Dsg1b, Mmp2, Aldh1l1, Lama4, Pitx2, Pkig, Garin4, Zc3hc1, Ror2, Ppp2r5c, Tfap2b, Pdhx,
Creb3l2, Calcoco1, Katnip, Fgf9, Dnajb11, Arap3, Krt80, Bcorl1, C1qtnf5, Cryaa, Slc4a4, Ptpn20, Med12l, Cerkl, Tmem63b, Krt4, Krt12, Dact2, Lgr4, Arhgap8, Zeb1, Zbtb4, Sord, Cyp1b1, Ppia,
Ell2, C7, Fyb1, Fyco1, Sirt6, Pcdh18, Adgrl4, Cpsf7, Pkd1l2, Jmjd1c, Stim2, Ndrg1, Slc17a2, Serpinb9, Lmx1b, Angptl1, Bloc1s5, Adgrf4, Rb1, Ednra, Pex19, Ghr, Ascc1, Pex7, Ppp1r35,
Epb41l1, Bex2, 4933434E20Rik, Sgip1, Lonp1, Ctns, Bfsp1, Atp11a, Nrcam, Serping1, Cystm1, Fzd8, Dsc1, Acsl5, Lim2, Cxcr4, Uap1, Spred2, Rbm20, Rps6ka1, Dct, Thsd7a, Fam13b, Irgm2, Ccdc28a,
Ankrd35, Ten1, Prc1, Ifngr1, Atp1b1, Ash1l, Rpe65, Pja1, Shank1, Cd320, Id3, Aqp5, Pltp, App, Tmem150b, Klf12, Wdsub1, Spn, Il25, Gpx1, Hsd17b1, Itpr3, Ecrg4, Fanci, Pigq,
Amotl2, Kcng1, Mapk6, Psap, Hip1, Ptprk, Gpc4, Tbc1d32, 2610028H24Rik, Sema3f, Ntrk1, Ms4a2, Glyr1, Nup62cl, Tead1, Cert1, Cited2, Ehmt1, Tmem116, Tgfa, Rgn, Abcg5, Rabac1, Nfe2, Pex6,
Mlh1, Cyba, Ptpn23, Gnpat, Trp53inp2, Col6a3, Rgs2, Slitrk6, Ccdc178, Ercc2, Egfr, Cthrc1, Tnrc18, Dhx40, Ralgapa2, Hibadh, Kif20a, Tmem165, Aldh1a3, Barx2, Aqp11, Sec14l5, Cdkn1c, Il9, Cyb561a3,
AA986860, Nutf2, Chuk, Pllp, Lss, Stim1, Pknox1, Sox2, Slc5a5, Chrna3, Lpcat2b, Sowaha, Pdss2, Pcdh12, Bag5, Adamts10, Gmppa, Hps5, Esyt1, Xpa, Zbtb24, Pcnt, Fas, Fam217b, Lpar1,
Cfh, Fah, Lum, Pepd, a, Klhl20, Tgds, Bbs7, Slfn14, Thap1, Hnrnpc, Tmem98, Adgrg7, Pfkm, Mmp13, Ncoa6, Ctbp2, Frmd6, Cryab, Wnt2b, Tex2, Faim2, H4c1, Shisa7, Pitx1,
Trim2, Ppp2cb, Acox3, Snai2, Slc6a20b, Ilk, Tg, Phkb, Arsb, Tenm4, Etfdh, Rnf19b, Bace2, Elmod1, Trim33, Gpsm2, Spz1, Syngr3, Rrbp1, Gramd2b, Foxc2, Efna5, Edar, Zscan5b, Gas1,
Itfg2, Bfsp2, Ccdc59, Tafa1, Frem1, Dsc2, Ggt1, U2af1, Fat1, Rnf168, Fkrp, Serpinb2, Dnase1l2, Slc24a5, Nos2, Rbpms2, Ctsh, Plekha5, Oprl1, Ivd, Cotl1, Spidr, Adamts12, Taar8b, Mitf,
Napa, Rab24, Zscan10, Pcnx2, Rax, Cdkl4, Cyb561d2, Myo15a, Bub1b, Maf, Dock5, Rad9a, Cstb, Col4a1, Slc37a1, Jak3, Topors, Cdc37l1, Ric8b, Zfp930, Casr, Rock2, Wdr45, Bzw2, Dner,
Adcyap1, Gnptab, Aif1, Slc4a11, Syce1, Siva1, Grm6, Cyb5r3, Rab38, Tgfb2, Dmd, Galntl5, Nt5e, Casp3, Zswim6, Trappc2b, Abca16, Alg14, Eif4g2, Tbc1d8, Edaradd, Fdx1, Srr, Hsf4, Zc3h14,
Gpnmb, Pik3ap1, Grik5, Ppfibp2, Il12rb1, Tmem225, Rab3gap2, Pgf, Dstn, Gmnn, Celsr1, Pramel13, Nup210, Lpo, Rfxap, Ap1g1, Prss8, Nxn, Arhgap24, Lemd2, Dlg1, Kdm5c, Fkbp4, Enpp1, Vopp1,
Tmem145, Emc8, Frmd5, Srebf2, Scrn3, Plac8, Trav1, Prmt3, Dusp11, Ube3b, Ptpn18, Nifk, Elovl5, Dhx15, Eddm3b, Xdh, Me3, Iqcb1, Myom2, Mettl5, Mfrp, Bin3, Golga1, Zbtb10, Spry4,
Tcf23, Nubp1, Ppp1r13l, Fabp3, Vegfb, Nrtn, Awat1, Brip1, Zfp597, Cd7, Ssr1, Mybphl, Cap2, Oat, Ckap4, Crygb, Slc44a3, Dpp9, Meis1, Hsd17b4, Tm4sf19, Foxe3, Clca2, Il1a, Erc1,
Rnf25, Cln8, Ppat, Col8a1, Tacr3, Abi2, Lhx2, Crmp1, Ccr3, Trim13, Trpm1, Fbxo5, Epha2, Ambra1, Ceacam16, Ndufs4, Tdrd7, Tmem278, Otx1, Ppfia4, Tmem216, Sipa1l3, Col16a1, Grik3, Spata24,
Chsy1, Man2b1, Ehf, Got2, Nol3, Gapdh, Mycn, Uggt1, Tbce, Akap13, Mc5r, Mab21l1, Zfp92, Acoxl, Prmt9, Pcgf1, Fgf10, Pi16, Fam135a, Ubiad1, Lrp1, Ing5
